GO term: protein antigen binding
Species: Gallus gallus
Database: Gene Ontology annotations
Description: Binding to a protein antigen.
Identifier: GO:1990405
Parent terms: is a antigen binding; is a protein binding
Aspect: molecular function
Evidence codes: IEA electronic annotation

Genes annotated directly (1):
- LCK (LCK proto-oncogene, Src family tyrosine kinase): enables, IEA
